Organism: Homo sapiens
Source: ChEA3 tissue library, circulatory
Content: genes co-expressed with the factor in samples of this tissue

Co-expressed genes (300):
ZNF227, ZNF518B, ZNF322, ZMYM4, ZSCAN29, ZFP90, INTS8, ZNF426, EIF2S3, ZNF286A, REST, USP25, SMARCAD1, EIF4B, INTS2, ZNF606, SBNO1, AKT3, MGA, MAN1A2, ZZZ3, METTL15, ZFX, ZNF717, BCAT1,
SUDS3, APPBP2, ZNF33B, PRKD3, TASOR, RP11-113D6.10, DCUN1D4, ERCC6L2, ZNF84, CDK13, CUL5, ZNF252P, HECTD1, STAG1, SLC39A10, CPSF2, PLEKHA8, ATP11C, SPATA7, NIN, ZCCHC7, ZNF449, WDR89, ASB7, PRR14L,
ZNF510, TPR, MEX3C, PCM1, CEP120, TMEM184C, SOCS6, ARFGEF1, ANKRD26, PPP4R3B, MIB1, PELI2, ZNF112, ZDHHC21, ZFYVE9, CDC5L, ZNF234, PHF3, SF3B1, SIKE1, CHD6, MORC3, LCA5, ZNF146, SLF2,
RBM45, KDM5A, ATL3, MDM2, DENND4C, MLH3, TNKS, PPP6R3, LTN1, PHF14, ATP7A, AGTPBP1, KIAA1143, PDS5A, ZEB1, CHM, ARB2A, RHOT1, TOP2B, ANO6, ATF2, RC3H2, DDX6, RBM27, RP11-635N19.2,
SP3, APPL1, DPY19L4, AGGF1, GIGYF2, WASHC4, TRAPPC11, DPP8, DYNLT2, SLC4A7, SP4, ZNF189, ETAA1, CTD-2245F17.3, ZNF148, TCF12, KRABD2, ADAM10, ZDHHC2, CREB1, TAS2R31, SKIC3, PIGN, UBR2, ANKRD13C,
CAMSAP2, DNAI4, PPP4R2, VPS41, SPAST, IDE, ZNF140, SMAD4, PALS2, MFN1, CAND1, PMS1, ZBED6, ZNF627, TTC21B, ZNF623, NBAS, CEP57, SMAD5, SMC6, BNIP2, CLPX, PKN2, APC, DNAJC13,
NAA30, POLI, ZBTB6, PIK3CA, MATR3, STX6, RP11-382A20.3, BTAF1, DDHD2, RNF169, SNTB2, SAXO6, EXOC5, DHX40, ANGEL2, GABPB1, NOX4, FBXO38, ABRAXAS1, TTC17, TOR1AIP2, ZBTB14, CSDE1, ZNF879, AQR,
LRP6, GTF3C3, CRNKL1, NPHP3, LIN7C, VIRMA, ZNF24, TRIP11, FBXW7, USP6NL, CLASP1, ARHGAP12, ZMYND11, CSNK1G3, SLC16A1, PTPN4, CEP295, ZDBF2, MPDZ, FXR1, WDR27, WDR11, MTMR4, KHDC4, DPRXP1,
MTND4P15, DCAF16, CLCN3, ZNF770, ZNF780A, APAF1, STRN3, KLHDC1, ZNF614, PLD1, SLC25A14P1, MACO1, MED23, CSNK1A1, ANKRD28, BLTP1, ZNF625, RPEP1, GABPA, FBXW2, KIF27, NECTIN3, MAGI3, ZNF354C, FNBP1L,
ZBTB11, CCNT1, PBRM1, ADAM17, RIF1, FTH1P24, RUFY2, TCP11L2, RP11-39E3.5, VEZT, TPP2, TMCC1, ZNF12, SENP2, KLHL9, ITPR2, RP11-673D15.8, TSPYL5, PRPF39, ZNF619, KLF3, ZNF25, SNRNP48, EDEM3, DIS3,
TULP4, IFT172, FNIP1, CPD, DCUN1D3, ZNF583, AGO4, DESI2, CMTR2, TSC1, ARHGAP21, PHEX, AC026348.1, KLHL20, UBR5, RAP2A, HCFC2, POMK, ICE2, BROX, PIK3C3, SYNJ2BP, FBXL2, PEX1, KIF5B,
EPS15, PPP4R3A, NUP210L, PEX13, KDM5B, RAB33B, MBTD1, SDCCAG8, ERBIN, STAU2, SLC44A1, ATE1, SLC25A51, NFU1P2, ZSCAN26, CARF, MTND1P9, RPE, ZNF841, PPP1R12A, AC092835.2, ZFP30, EXOC1, RNF170, ZNF229

Transcription factor: ZFP62 (ZFP62 zinc finger protein)
